Phenotype: autophagy: decreased (part 1 of 2)
Species: Saccharomyces cerevisiae S288C
Database: Saccharomyces Genome Database phenotype annotations
Description: The delivery and degradation of autophagy markers to the vacuole via the autophagic pathway.
Child terms with annotated genes: autophagy: decreased (sirolimus) (49); autophagy: decreased (antimycin A) (1); autophagy: decreased (zinc dichloride) (1)

Genes whose perturbation gives this phenotype (137):
- ACB1 (long-chain fatty acid transporter ACB1): null, classical genetics, reduction in GFP-Atg8 proteolysis, ALP activity, and redistribution of GFP-Atg8 to the yeast vacuole PMID:31907349
- AIM26 (Aim26p): null, classical genetics, slight decrease; similar result seen in S288C strain background; autophagy assayed by delivery of cy PMID:19793921
- ARG82 (inositol polyphosphate multikinase): null, classical genetics, autophagy assayed by delivery of cytoplasmic Pho8p to vacuole; slight decrease; autophagy is normal  PMID:19793921
- ARL1 (Arf family GTPase ARL1): null, classical genetics, nitrogen starvation | elevated temperature (37°C), significant decrease in autophagy, assayed by vacuolar Pho8-Delta60p activity PMID:27462928
- ATG1 (serine/threonine protein kinase ATG1): reduction of function, classical genetics, nitrogen starvation, autophagy assayed by delivery of cytoplasmic Pho8p to vacuole PMID:10995454; null, classical genetics, synthetic complete medium (transition from exponential to st, autophagy assayed by delivery of cytoplasmic Pho8p to vacuole PMID:11486014; null, classical genetics, sulfur starvation, reduced autophagic activity after sulfur starvation based on a lack of alkaline phosphatase (ALP) ac PMID:39138175
- ATG11 (autophagy protein ATG11): reduction of function, classical genetics, nitrogen starvation + 1 mM PMSF, autophagosomes observed, but number is decreased relative to wild type PMID:8663607; null, classical genetics, nitrogen starvation, class II mutant where GFP-Atg8 translocation was significantly prolonged, but not fully blocked PMID:31204567; reduction of function, classical genetics, reduction in selective autophagy; >80% reduction in the maturation of Ape1p by proteolytic cleavage  PMID:35118068
- ATG12 (Atg12p): reduction of function, classical genetics, slightly decreased; autophagy assayed by delivery of cytoplasmic Pho8p to vacuole PMID:9759731
- ATG13 (serine/threonine protein kinase regulatory subunit ATG13): null, classical genetics, nitrogen starvation + 1 mM PMSF, autophagy severely decreased; assayed by delivery of cytoplasmic Pho8p to vacuole PMID:10837477; reduction of function, classical genetics PMID:31352862
- ATG15 (triglyceride lipase ATG15): reduction of function, classical genetics, nitrogen starvation, autophagic activity reduced by one half relative to wt by measuring the maturation of Ape1p by prote PMID:37626866
- ATG17 (protein kinase regulatory subunit ATG17): null, classical genetics, nitrogen starvation, class II mutant where GFP-Atg8 translocation was significantly prolonged, but not fully blocked; sim PMID:31204567
- ATG18 (phosphoinositide binding protein ATG18): null, classical genetics, nitrogen starvation, large reduction in autophagic flux, based on decreased degradation of EGFP-Atg8 in the nitrogen star PMID:40956874; reduction of function, classical genetics, nitrogen starvation, reduction in autophagic flux, based on decreased degradation of EGFP-Atg8 in the nitrogen starved AI PMID:40956874
- ATG21 (Atg21p): null, classical genetics, nitrogen starvation + 1 mM PMSF, autophagosomes observed, but number is decreased relative to wild type PMID:11852075
- ATG23 (Atg23p): null, classical genetics, nitrogen starvation, autophagy assayed by delivery of cytoplasmic Pho8p to vacuole; 40% of wild-type level PMID:14504273; null, classical genetics, nitrogen starvation, class II mutant where GFP-Atg8 translocation was significantly prolonged, but not fully blocked; sim PMID:31204567
- ATG27 (Atg27p): null, classical genetics, nitrogen starvation, autophagy assayed by delivery of cytoplasmic Pho8p to vacuole PMID:17135291; null, classical genetics, nitrogen starvation, class II mutant where GFP-Atg8 translocation was significantly prolonged, but not fully blocked PMID:31204567
- ATG29 (Atg29p): null, classical genetics, nitrogen starvation, class II mutant where GFP-Atg8 translocation was significantly prolonged, but not fully blocked PMID:31204567
- ATG3 (Atg3p): reduction of function, classical genetics, autophagy assayed by delivery of cytoplasmic Pho8p to vacuole PMID:11100732
- ATG31 (Atg31p): reduction of function, classical genetics, autophagy in response to nitrogen or amino acid starvation or rapamycin treatment is reduced to the  PMID:25773276; null, classical genetics, nitrogen starvation, class II mutant where GFP-Atg8 translocation was significantly prolonged, but not fully blocked PMID:31204567
- ATG38 (Atg38p): null, classical genetics, nitrogen starvation, significant inhibition of autophagy during starvation PMID:24165940; null, classical genetics, nitrogen starvation, class II mutant where GFP-Atg8 translocation was significantly prolonged, but not fully blocked PMID:31204567
- ATG4 (cysteine protease ATG4): null, classical genetics, nitrogen starvation, decreased autophagic flux, measured based on the vacuolar delivery and processing of (GFP)-Atg8 to g PMID:40017376; null, classical genetics, nitrogen starvation, autophagy is reduced but only during relatively prolonged starvation; assayed using Pho8Δ60, a trunc PMID:40017376; reduction of function, classical genetics, nitrogen starvation, decreased autophagic flux, measured based on the vacuolar delivery and processing of (GFP)-Atg8 to g PMID:40017376
- ATG41 (Atg41p): null, classical genetics, severe decrease; similar result seen in S288C strain background; autophagy assayed by delivery of cy PMID:19793921; null, classical genetics, nitrogen starvation, reduction in vacuolar processing of GFP-Atg8 and impaired Pho80delta60-dependent phosphatase activit PMID:26565778; overexpression, classical genetics, nitrogen starvation, partial reduction in Pho80delta60-dependent phosphatase activity PMID:26565778; 3 more
- ATG7 (Atg7p): null, classical genetics, synthetic complete medium (transition from exponential to st, autophagy assayed by delivery of cytoplasmic Pho8p to vacuole PMID:11486014; null, classical genetics, nitrogen starvation, decreased degradation of Atg8p upon nitrogen starvation, a marker of nonselective autophagy PMID:27442630
- ATG8 (ubiquitin-like protein ATG8): reduction of function, classical genetics, nitrogen starvation, autophagy assayed by delivery of cytoplasmic Pho8p to vacuole PMID:17632063; null, classical genetics, nitrogen starvation PMID:22311637; reduction of function, classical genetics, early stationary phase, defective macroautophagy assayed by defective delivery of pho8Δ60 to the vacuole, and decreased quan PMID:34088313
- ATG9 (autophagy protein ATG9): reduction of function, classical genetics, rapamycin (200ng/ml), reduction in autophagy; partial defect in Ape1 maturation and a severe defect in PGK1-GFP processing PMID:33106658
- ATP10 (Atp10p): null, classical genetics, amino acid starvation with acetate (non-fermentable) carbon , autophagic flux measured by the ratio of free GFP (resulting from autophagic degradation of Atg8p-GF PMID:21468027
- BCK1 (mitogen-activated protein kinase kinase kinase BCK1): null, classical genetics, autophagy assayed by delivery of cytoplasmic Pho8p to vacuole; slight decrease; autophagy is normal  PMID:19793921
- BUB1 (protein kinase BUB1): null, classical genetics, autophagy assayed by delivery of cytoplasmic Pho8p to vacuole; severe decrease in autophagy; cvt pat PMID:19793921
- CAP1 (Cap1p): null, classical genetics, nitrogen starvation PMID:22311637
- CBF2 (Cbf2p): repressible, large-scale survey, nitrogen starvation, impaired nitrogen starvation-induced autophagy via reduced vacuolar localization of GFP-Atg8 and def PMID:39988731
- CBS1 (Cbs1p): null, classical genetics, amino acid starvation with acetate (non-fermentable) carbon , autophagic flux measured by the ratio of free GFP (resulting from autophagic degradation of Atg8p-GF PMID:21468027
- CDC48 (AAA family ATPase CDC48): conditional, classical genetics, elevated temperature (38°C) PMID:20855502
- CHO2 (phosphatidylethanolamine N-methyltransferase): null, classical genetics, nitrogen starvation, defective starvation induced bulk autophagy, based on reduced vacuolar delivery and cleavage of GFP- PMID:36300838
- CLB4 (B-type cyclin CLB4): null, classical genetics, glucose-starvation, severe attenuation in the induction of autophagy, measured using the GFP-Atg8 processing assay, with PMID:31853970
- CLP1 (cleavage polyadenylation factor subunit CLP1): repressible, large-scale survey, nitrogen starvation, impaired nitrogen starvation-induced autophagy via reduced vacuolar localization of GFP-Atg8 and def PMID:39988731
- CSE4 (centromeric DNA-binding histone H3-like protein CSE4): repressible, large-scale survey, nitrogen starvation, impaired nitrogen starvation-induced autophagy via reduced vacuolar localization of GFP-Atg8 and def PMID:39988731
- CTA1 (catalase A): overexpression, classical genetics, glucose-starvation, reduction in glucose starvation induced autophagic activity in the overexpressor, based on a decreas PMID:34257045
- DAP2 (dipeptidyl aminopeptidase): null, classical genetics, nitrogen starvation, defective in bulk autophagy based on reduced cleavage of GFP-Atg8 after N starvation; ratio between  PMID:40365021
- DHH1 (DExD/H-box ATP-dependent RNA helicase DHH1): null, classical genetics, nitrogen starvation, reduced autophagy activity after 6 hrs of nitrogen starvation (Pgi1-GFP processing) PMID:30973873; reduction of function, classical genetics, nitrogen starvation, reduction in autophagy activity relative to wt after 6 hrs of nitrogen starvation (Pgi1-GFP processi PMID:30973873; repressible, classical genetics, nitrogen starvation, reduced autophagy activity after 6 hrs of nitrogen starvation PMID:30973873
- DIB1 (U4/U6-U5 snRNP complex subunit DIB1): repressible, large-scale survey, nitrogen starvation, impaired nitrogen starvation-induced autophagy via reduced vacuolar localization of GFP-Atg8 and def PMID:39988731
- EAP1 (Eap1p): repressible, classical genetics, nitrogen starvation, reduced autophagy activity after 6 hrs of nitrogen starvation (Pgi1-GFP processing) PMID:30973873
- ECM9 (Ecm9p): null, classical genetics, nitrogen starvation, autophagy is reduced to ~60% of that observed in WT cells under nitrogen starvation based on a lack  PMID:40049413
- EGD1 (Egd1p): null, classical genetics, autophagy assayed by delivery of cytoplasmic Pho8p to vacuole; slight decrease; autophagy is normal  PMID:19793921; null, classical genetics, glycerol-containing, partial reduction in bulk autophagy compared to wt in glycerol grown cells at 72 hours; assayed usin PMID:38177147
- EPL1 (Epl1p): conditional, classical genetics, nitrogen starvation | elevated temperature PMID:22539722
- ESA1 (NuA4 histone acetyltransferase complex catalytic subunit ESA1): conditional, classical genetics, nitrogen starvation | elevated temperature PMID:22539722
- EXO84 (exocyst subunit EXO84): repressible, large-scale survey, nitrogen starvation, impaired nitrogen starvation-induced autophagy via reduced vacuolar localization of GFP-Atg8 and def PMID:39988731
- FCF2 (Fcf2p): repressible, large-scale survey, nitrogen starvation, impaired nitrogen starvation-induced autophagy via reduced vacuolar localization of GFP-Atg8 and def PMID:39988731
- FMC1 (Fmc1p): null, classical genetics, slight decrease; similar result seen in S288C strain background; autophagy assayed by delivery of cy PMID:19793921
- FRQ1 (frequenin): conditional, classical genetics, elevated temperature (37°C), autophagy assayed by delivery of cytoplasmic Pho8p to vacuole PMID:22977244
- FUS3 (mitogen-activated serine/threonine-protein kinase FUS3): null, classical genetics, nitrogen starvation, autophagy assayed by delivery of cytoplasmic Pho8p to vacuole PMID:22447937
- GCN4 (amino acid starvation-responsive transcription factor GCN4): null, classical genetics, nitrogen starvation, reduction in Pho80delta60-dependent phosphatase activity; partially rescued by expression of Atg9p f PMID:26565778
- GDI1 (Gdi1p): repressible, large-scale survey, nitrogen starvation, impaired nitrogen starvation-induced autophagy via reduced vacuolar localization of GFP-Atg8 and def PMID:39988731
- GTR1 (Rag GTPase GTR1): activation, classical genetics, nitrogen starvation, defective nitrogen-starvation-induced autophagy, assayed using an ALP-based assay to assess delivery PMID:25046117
- HES1 (oxysterol-binding protein related protein HES1): null, classical genetics, S(-NC), autophagic defects relative to wt cells grown in nitrogen and carbon-deleted medium, based on a redu PMID:38437942
- HOG1 (mitogen-activated protein kinase HOG1): null, classical genetics, synthetic starvation media without nitrogen (hypoosmotic (30 PMID:16874103
- HSH155 (U2 snRNP complex subunit HSH155): repressible, large-scale survey, nitrogen starvation, impaired nitrogen starvation-induced autophagy via reduced vacuolar localization of GFP-Atg8 and def PMID:39988731
- HSP31 (glutathione-independent methylglyoxalase): null, classical genetics, reduced autophagy in response to carbon starvation PMID:24706893
- HSP32 (glutathione-independent methylglyoxalase family protein): null, classical genetics, reduced autophagy in response to carbon starvation PMID:24706893
- HSP33 (glutathione-independent methylglyoxalase family protein): null, classical genetics, reduced autophagy in response to carbon starvation PMID:24706893
- HSV2 (phosphatidylinositol-3,5-bisphosphate binding protein HSV2): reduction of function, classical genetics, nitrogen starvation, reduction in autophagy based on a maturation defect of the giant prApe1-complex after nitrogen starv PMID:42135946
- HUR1 (Hur1p): null, classical genetics, autophagy assayed by delivery of cytoplasmic Pho8p to vacuole; slight decrease; autophagy is normal  PMID:19793921
- IML1 (GTPase-activating protein IML1): null, classical genetics, nitrogen starvation, defective nitrogen-starvation-induced autophagy, assayed using an ALP-based assay to assess delivery PMID:25046117; null, classical genetics, nitrogen starvation, autophagic induction and flux are decreased; monitored by the maturation and localization of autopha PMID:25073740
- IPP1 (inorganic diphosphatase IPP1): repressible, large-scale survey, nitrogen starvation, impaired nitrogen starvation-induced autophagy via reduced vacuolar localization of GFP-Atg8 and def PMID:39988731
- JHD2 (histone demethylase): activation, classical genetics, significant reduction in both the proteolysis of GFP-Atg8 using the GFP liberation assay and in the  PMID:36167807
- KES1 (oxysterol-binding protein KES1): null, classical genetics, S(-NC), autophagic defects relative to wt cells grown in nitrogen and carbon-deleted medium, based on a redu PMID:38437942
- KIN28 (TFIIH complex serine/threonine-protein kinase subunit KIN28): conditional, classical genetics, nitrogen starvation | elevated temperature, decreased transport of GFP-ATG8 to the vacuole and defective processing of both GFP-Atg8 and pho8Δ60 PMID:26567215
- LSM4 (U6 snRNA complex subunit LSM4): reduction of function, classical genetics, nitrogen starvation, reduction in macroautophagy during nitrogen deprivation and also during post-diauxic growth, using a PMID:37762007
- LST8 (TOR complex subunit LST8): repressible, large-scale survey, nitrogen starvation, impaired nitrogen starvation-induced autophagy via reduced vacuolar localization of GFP-Atg8 and def PMID:39988731
- MET4 (Met4p): null, classical genetics, sulfur starvation, reduced autophagic activity after sulfur starvation based on reduced processing of GFP-Atg8, 5-fold  PMID:39138175
- MSS51 (Mss51p): null, classical genetics, amino acid starvation with acetate (non-fermentable) carbon , autophagic flux measured by the ratio of free GFP (resulting from autophagic degradation of Atg8p-GF PMID:21468027
